Granulomas congenital cerebral
Homo sapiens, Enrichr library Rare Diseases AutoRIF ARCHS4 Predictions

Set type: genes associated with a disease
Resource: https://amp.pharm.mssm.edu/geneshot/

Genes (200):
A1BG, A1CF, A2M, ABCB11, ABCB4, ABCC2, ABCC6, ABCG5, ABCG8, ACOT12, ACOX2, ACSM2A, ACSM2B, ACSM5, ADH1A, ADH1B, ADH1C, ADH4, ADH6, AFM, AGT, AGXT, AGXT2, AHSG, AKR1C4,
ALB, ALDH4A1, AMBP, AMDHD1, ANG, ANGPTL3, AOX1, APCS, APOA5, APOC1, APOC2, APOC3, APOC4-APOC2, APOF, APOH, APOM, ARG1, ASGR1, ASGR2, BAAT, BHMT2, C1R, C1RL, C1S, C2,
C3, C3P1, C4A, C4B, C4BPA, C4B_2, C5, C8A, C8B, C9, CES1, CFB, CFH, CFHR1, CFHR2, CFHR3, CFHR4, CFHR5, CFI, CP, CPB2, CYP2B6, CYP2C8, CYP2C9, CYP2D6,
CYP2E1, CYP4A11, CYP4A22, CYP4F2, CYP8B1, DMGDH, DPYS, EHHADH, EPHX1, F11, F12, F13B, F2, F5, F7, F9, FCN2, FGA, FGB, FGG, FGL1, FMO3, FMO5, FTCD, G6PC1,
GBP7, GCKR, GJB1, GLYAT, GLYCTK, GNMT, GYS2, H6PD, HAO1, HAO2, HGD, HGFAC, HNF4A, HP, HPD, HPN, HPR, HPX, HRG, HSD17B6, HYAL1, INHBC, ITIH1, ITIH2, ITIH3,
ITIH4, KNG1, LPA, LRG1, MASP2, MAT1A, MBL2, MLXIPL, MST1, MST1P2, MTND4P20, NR1H4, NR1I2, ORM1, ORM2, OTC, PAH, PCK1, PCK2, PGLYRP2, PIPOX, PLG, PLGLB2, PON1, POR,
PROC, PRODH2, RARRES2, RBP4, RGN, RP4-608O15.3, RP5-966M1.6, SAA4, SARDH, SDS, SEC16B, SELENOP, SEMA4G, SERPINA1, SERPINA10, SERPINA11, SERPINA3, SERPINA4, SERPINA5, SERPINA7, SERPINC1, SERPIND1, SERPINF1, SERPINF2, SERPING1,
SLC13A5, SLC17A2, SLC22A1, SLC22A10, SLC22A7, SLC25A47, SLC2A2, SLC38A3, SLC39A14, SLCO1B1, SLCO2B1, SULT2A1, TAT, TDO2, TF, TFR2, TMPRSS6, TMT1A, UGT1A4, UGT2B10, UGT2B27P, UGT2B4, UGT2B7, UROC1, VTN
